# GO0035965 cardiolipin acyl chain remodeling

Organism: Homo sapiens
Source: miEAA, miRWalk GO mature

microRNAs (20):
hsa-let-7b-5p, hsa-let-7c-5p, hsa-miR-10a-5p, hsa-miR-1229-3p, hsa-miR-124-3p, hsa-miR-146b-5p, hsa-miR-155-5p, hsa-miR-181a-5p, hsa-miR-193b-3p, hsa-miR-26b-5p, hsa-miR-30a-5p, hsa-miR-335-5p, hsa-miR-421, hsa-miR-449c-5p, hsa-miR-484, hsa-miR-615-3p, hsa-miR-652-3p, hsa-miR-877-3p, hsa-miR-92a-3p, hsa-miR-99a-5p
